Organism: Homo sapiens
Source: Harmonizome dataset GO Cellular Component Annotations 2023
Set type: cellular component
Association: gene-cellular component associations from curated gene annotations
Measurement: association by literature curation

Genes (116):
COMMD9, CAT, GHDC, S100A8, PNP, POMC, PFKL, GSTP1, PYCARD, EPX, PSMD6, CRISPLD2, S100P, BACE1, PSMD2, PGM2, PSMD11, CDA, DBH, SERPINB1, HMGB1, GMFG, SGCG, CSNK2B, HSPA8,
PYGL, C1orf35, ROCK1, APAF1, XRCC5, S100A11, DERA, GDI2, CCT8, PSMB1, CTSH, APRT, FCN1, C3, GCG, PSMD7, COTL1, CSTB, GPI, PPIE, AGL, SERPINA3, PSMD12, AMH, MAPK14,
DDX3X, HSP90AA1, FGR, DEFA5, PDXK, AMPD3, ACTR1B, SERPINI1, GYG1, ALDOC, IDH1, PAFAH1B2, IMPDH1, HSP90AB1, PSMB7, AHSG, NFKB1, PSMC3, PSMD13, PKM, BIN2, PRDX4, CYFIP1, PGAM1, OSTF1,
DYNLT1, ALDOA, PSMD14, HK3, CAB39, S100A9, MVP, VCP, GHRL, ALOX5, INS, SRP14, ARHGAP9, GIP, CAND1, HUWE1, S100A12, CFD, XRCC6, EEF2, GSN, NME2, ARHGAP45, PSMC2, F3,
PPIA, PSMA2, PSMA5, ALAD, APOA1, EEF1A1, GRP, DBNL, A1BG, PCSK1, ATG7, HSPA6, PSMD3, VCL, IMPDH2, ARPC5

Gene set: cytoplasmic vesicle lumen
The volume enclosed by the membrane of a cytoplasmic membrane-bounded vesicle. (Gene Ontology, GO_0060205)
Link: http://amigo.geneontology.org/amigo/term/GO:0060205
